Organism: Mus musculus
Source: miEAA, miRTarBase mature

microRNAs (9):
- mmu-miR-466m-3p
- mmu-miR-466i-3p
- mmu-miR-362-3p
- mmu-miR-484
- mmu-miR-329-3p
- mmu-miR-342-3p
- mmu-miR-466f-3p
- mmu-miR-466o-3p
- mmu-miR-377-3p

microRNA set: Tmem201
